Disease: Junctional Epidermolysis Bullosa 3B, Severe
Species: Homo sapiens
Database: Rat Genome Database disease ontology annotations
Identifier: DOID:9005152
Synonyms: JEB3B; Junctional Epidermolysis Bullosa 3B, Generalized Severe; Junctional Epidermolysis Bullosa 3B, Herlitz Type; severe junctional epidermolysis bullosa 3B
Parent terms: is a junctional epidermolysis bullosa Herlitz type
Evidence codes: IAGP association of genotype and phenotype

Genes annotated directly (1):
- LAMC2 (laminin subunit gamma 2): IAGP from ClinVar; IAGP from OMIM; IAGP from ClinVar PMID:10951251; 3 more
